Gene list: PMC5927328-NIHMS77085-supplement-Table S4.xlsx-Table S4A LPS Induced Genes GO-Unnamed 3 IRF6
Species: Homo sapiens
Database: Enrichr library Rummagene transcription factors
Study: PMC5927328
Set type: gene sets mined from supplementary tables of open-access papers
Resource: https://rummagene.com/

Genes (178):
SERPINB7 TREM1 CDH18 CD244 SPAG1 ADA SMPDL3A VMO1 OLFML2B FRAT1 LRRC25 APOA2 EPSTI1 HIF1A BANK1 SLC13A4 IER3 SOCS3 CXCR4 MT1X KHDRBS3 RHOU IRAK3 NOD2 DRC10
S100A8 PPP1R27 SHC4 DDIT4 CASP5 HIVEP2 BMF ITGA1 CCL4 RNF19B ADAMTS2 LIPN HPSE FAM178B LINGO3 RNASE3 CCL4L1 SLCO1A2 GCH1 FPR1 CEACAM4 SLC2A6 C3AR1 CXCL5 HECW2
EPGN ASGR2 KIF6 SH3PXD2B CXCL2 PRR16 FCGR3B SYCP1 VSIG4 MS4A7 CES1P1 SORL1 S100A9 CD300E CLEC4D CD14 SYT1 BATF KCNJ15 OLR1 CD38 PDPN CXCL3 CRIM1 CEACAM3
WNT5A ABHD17C GAPT SOD2 ADM EBI3 ADORA3 MARCO MAP3K8 VCAN LACC1 ZDHHC23 OSM SAMSN1 MCOLN2 BBC3 RETN PTGES RANBP2 ACOD1 ITGB8 ACSM2B PID1 EPB41L3 MCTP2
ANKHD1 TNFSF10 CCL15 PTGER4 PKIG CASP4 MYO1G MXD1 GFPT2 RNASE2 TRPM2 NOS3 MECOM CCL23 SERPINB2 HS3ST3B1 CD93 TNIP3 PGGHG OLIG2 CCL4L2 IL1B EGLN3 FSTL1 SGPP2
RNF144B MMP14 LYN PCOLCE2 ADORA2A MS4A14 ABTB3 SAMTOR ANKHD1-EIF4EBP3 THBS1 ENPP3 PFKFB3 CSF3 CCL19 KCNK7 NAMPT FCGR3A DENND2C HEY1 MYLIP CCM2L TNFAIP6 PLSCR1 ABCA1 CD209
CES1 MT2A SMARCD3 RAB27B CXCL1 DUSP4 PELI1 FJX1 AIF1 SERPINA1 ALOX5 CCL20 PRSS27 ACSM2A SLC46A2 CMTM1 ST3GAL1 ARMC3 AFF2 PRG2 ABCG1 TMEM176A VEPH1 CXCL6 IDO1
MET IL1A CDKN1C
